Compound: L-765314
Species: Homo sapiens
Database: DGIdb

Targets (4):
- ADRA1B (adrenoceptor alpha 1B): inhibitor; GuideToPharmacology
- CYP3A4 (cytochrome P450 family 3 subfamily A member 4): DTC
- HSD17B10 (hydroxysteroid 17-beta dehydrogenase 10): DTC
- THPO (thrombopoietin): DTC
